TTF2
Homo sapiens, miEAA, NPInter mature

microRNAs (9):
hsa-miR-132-3p, hsa-miR-183-3p, hsa-miR-18a-3p, hsa-miR-18b-5p, hsa-miR-212-5p, hsa-miR-4735-5p, hsa-miR-488-3p, hsa-miR-493-5p, hsa-miR-494-3p
